GO0016004 phospholipase activator activity
Homo sapiens, miEAA, miRWalk GO mature

microRNAs (4):
hsa-miR-23a-3p, hsa-miR-98-5p, hsa-miR-146a-5p, hsa-miR-125a-5p
